Phenotype: increased astrocyte number
Species: Mus musculus
Database: Mouse Genome Informatics, Mammalian Phenotype annotations of single-gene genotypes
Description: increase in the number of the large neuroglial (macroglial) cells in the central nervous system - the largest and most numerous neuroglial cells in the brain and spinal cord
Identifier: MP:0012065
Synonyms: increased astrocytic glia number; increased astroglial cell number
Parent terms: is a abnormal astrocyte number
Child terms with annotated genes: astrocytosis (106)

Genes whose perturbation gives this phenotype (6):
- Cbs (cystathionine beta-synthase): Cbs<tm1Unc>/Cbs<+> PMID:25016930
- Cd81 (CD81 antigen): Cd81<tm1Lvy>/Cd81<tm1Lvy> PMID:12357429
- Map2k1 (mitogen-activated protein kinase kinase 1): Map2k1<tm2.1Chrn>/Map2k1<tm2.1Chrn> PMID:29590634
- Mir592 (microRNA 592): Mir592<em1Jzhan>/Mir592<em1Jzhan> PMID:35365601
- Pten (phosphatase and tensin homolog): Pten<tm1Engc>/Pten<tm1Engc> PMID:24470394
- Taco1 (translational activator of mitochondrially encoded cytochrome c oxidase I): Taco1<m1Anu>/Taco1<m1Anu> PMID:27319982

Further genes annotated to more specific terms (104):
Dnai1, Ap5z1, Vps35, cod, Mfsd8, Alg13, Atp1a3, Atxn3, Cln3, Ercc8, Hsd17b4, Pcdha9, Cntnap2, Plp1, Abcd1, Fig4, p23-ST1, Matr3, Scyl1, Gns, Atp13a2, Prnp, Ppt1, Impg2, Drd2,
Tbc1d7, Tspan2, Galc, Coq9, Nfe2l2, Pdcd6ip, Arsa, Fuca1, Psap, Tubb4a, Ercc6, Als2, Trib2, Slc33a1, Gba1, Atrn, Aspa, Slc19a3, App, Arsg, Cav1, Afg3l2, Kcnq3, Tardbp, Col4a1,
Epg5, Ltn1, Fshr, Slc9a6, Cntf, Iqsec2, Vac14, Clcn7, Rsph9, Parl, Pcdhg, Abcd2, Cln6, Cacna1g, Esr2, Wdr45, Hgsnat, Ercc2, Hax1, Slc25a46, Mgat5b, 2310039L15Rik, Grn, Ebi3, Hprt1,
Ndufs4, Acp2, Zfp106, Mrpl3, Mdga2, Foxj1, Wwox, Mgrn1, Hfe, Ntrk2, Gjc2, Zfyve26, Vegfa, Spg11, Clcn3, Htt, Sod1, Prkab1, Canx, Asah1, Aga, Cers1, Atp2b1, Mapt, Npc1,
Trappc9, Gnptab, Scarb2, Pi4k2a
